Organism: Xenopus laevis
Source: Gene Ontology annotations
Aspect: biological process
Evidence codes: ISS sequence or structural similarity

Genes annotated directly (1):
- mmp13l.L (matrix metallopeptidase 13 (collagenase 3) like L homeolog): acts upstream of or within, ISS

Further genes annotated to more specific terms (1):
sox9.S

GO term: bone morphogenesis
The process in which bones are generated and organized.
Identifier: GO:0060349
Parent terms: is a animal organ morphogenesis; part of skeletal system morphogenesis; part of bone development
Child terms with annotated genes: endochondral bone morphogenesis (1)
